Organism: Macaca mulatta
Source: Gene Ontology annotations
Aspect: cellular component
Evidence codes: IEA electronic annotation

Genes annotated directly (1):
- ODAD4: part of, IEA

GO term: outer dynein arm docking complex
A complex which stabilizes the binding of and correctly positions the outer dynein arm complex along an A-tubule of the flagellar axoneme outer doublet microtubules.
Identifier: GO:0120228
Parent terms: is a protein-containing complex; part of axoneme
